Organism: Homo sapiens
Source: GenCC gene-disease validity submissions

Genes (1):
- WWOX (WW domain containing oxidoreductase): moderate (autosomal recessive, Ambry Genetics); strong (autosomal recessive, Labcorp Genetics (formerly Invitae)) PMID:24369382 PMID:24456803; strong (autosomal recessive, G2P) PMID:24456803; strong (autosomal recessive, PanelApp Australia) PMID:24369382 PMID:24456803; 1 more

Disease: developmental and epileptic encephalopathy, 28
Identifier: MONDO:0014533
